GO term: mitochondrial ATP-gated potassium channel complex
Species: Sus scrofa
Database: Gene Ontology annotations
Description: A protein-containing complex that is capable of the ATP-dependent diffusion of a potassium ion across the mitochondrial inner membrane.
Identifier: GO:0062157
Parent terms: is a potassium channel complex
Aspect: cellular component
Evidence codes: IEA electronic annotation

Genes annotated directly (1):
- CCDC51 (coiled-coil domain containing 51): part of, IEA
